atrioventricular node cell differentiation
Rattus norvegicus, Gene Ontology annotations

The process in which a relatively unspecialized cell acquires specialized features of an atrioventricular (AV) node cell. AV node cells are pacemaker cells that are found in the atrioventricular node.

Identifier: GO:0060922
Parent terms: is a cardiac septum cell differentiation; is a cardiac pacemaker cell differentiation; part of atrioventricular node development
Child terms with annotated genes: atrioventricular node cell development (4); atrioventricular node cell fate commitment (2)
Aspect: biological process
Evidence codes: ISO sequence orthology

Genes annotated directly (1):
- Kcnj8 (potassium inwardly-rectifying channel, subfamily J, member 8): acts upstream of or within, ISO

Further genes annotated to more specific terms (4):
- Bmpr1a (bone morphogenetic protein receptor type 1A)
- Maml1 (mastermind-like transcriptional coactivator 1)
- Nkx2-5 (NK2 homeobox 5)
- Tbx5 (T-box transcription factor 5)
